Set: border follicle cell migration (GO:0007298)
Species: Drosophila melanogaster
Database: FlyEnrichr library GO Biological Process 2018
Set type: genes annotated to a Gene Ontology biological process

Genes (120):
- ab (abrupt)
- aop (anterior open)
- apt (apontic)
- baz (bazooka)
- bbg (big bang)
- brn (brainiac)
- bsk (basket)
- btl (breathless)
- Burs (Bursicon)
- CalpB (Calpain-B)
- CASK (CASK)
- Catsup (Catecholamines up)
- Cbl (Cbl proto-oncogene)
- Ced-12 (Ced-12)
- CG8155 (uncharacterized protein)
- cindr (CIN85 and CD2AP related)
- Cortactin (cortactin)
- cpb (capping protein beta)
- Crk (Crk oncogene)
- Dhc64C (Dynein heavy chain 64C)
- Diap1 (Death-associated inhibitor of apoptosis 1)
- Delta (delta)
- Dlg5 (Discs large 5)
- dome (domeless)
- dop (drop out)
- dor (deep orange)
- dsh (dishevelled)
- Dsor1 (Downstream of raf1)
- EcR (Ecdysone receptor)
- Egfr (Epidermal growth factor receptor)
- egh (egghead)
- ena (enabled)
- Evi5 (Ecotropic viral integration site 5)
- ex (expanded)
- flr (flare)
- fz (frizzled)
- Gli (Gliotactin)
- GMF (Glia maturation factor)
- grk (gurken)
- hep (hemipterous)
- hop (hopscotch)
- hpo (hippo)
- Hrb27C (Heterogeneous nuclear ribonucleoprotein at 27C)
- Hrs (Hepatocyte growth factor regulated tyrosine kinase substrate)
- if (inflated)
- jar (jaguar)
- jing (jing)
- kay (kayak)
- kibra (kibra)
- kis (kismet)
- Krn (Keren)
- kuz (kuzbanian)
- Lis-1 (Lissencephaly-1)
- mbc (myoblast city)
- Mhc (Myosin heavy chain)
- mim (missing-in-metastasis)
- Mrtf (Myocardin-related transcription factor)
- mys (myospheroid)
- N (Notch)
- nudE (nudE)
- Orc3 (Origin recognition complex subunit 3)
- par-1 (par-1)
- par-6 (par-6)
- phtm (phantom)
- psidin (phagocyte signaling impaired)
- Ptpmeg2 (Protein tyrosine phosphatase Meg2)
- puc (puckered)
- Pvf1 (PDGF- and VEGF-related factor 1)
- Pvr (PDGF- and VEGF-receptor related)
- Rab11 (Rab11)
- Rab3-GAP (Rab3 GTPase activating protein)
- Rab5 (Rab5)
- Rab7 (Rab7)
- Rac1 (Rac1)
- Raf (Raf oncogene)
- Rala (Ras-like protein A)
- Ras85D (Ras oncogene at 85D)
- rhea (rhea)
- Rho1 (Rho1)
- RhoL (Rho-like)
- rk (rickets)
- Rme-8 (Receptor mediated endocytosis 8)
- RN-tre (Related to the N terminus of tre oncogene)
- rols (rolling pebbles)
- Sec15 (Secretory 15)
- Sec5 (Secretory 5)
- Sec6 (Secretory 6)
- Sec8 (Secretory 8)
- shd (shade)
- shg (shotgun)
- shi (shibire)
- sl (small wing)
- slbo (slow border cells)
- slmb (supernumerary limbs)
- Socs36E (Suppressor of cytokine signaling at 36E)
- spi (spitz)
- spoon (spoonbill)
- spri (sprint)
- sqh (spaghetti squash)
- stai (stathmin)
- Stat92E (Signal-transducer and activator of transcription protein at 92E)
- tai (taiman)
- TBC1D23 (TBC1 domain family member 23)
- Tie (Tie-like receptor tyrosine kinase)
- tj (traffic jam)
- Tsp26A (Tetraspanin 26A)
- Tsp3A (Tetraspanin 3A)
- Tsp86D (Tetraspanin 86D)
- tsr (twinstar)
- ttk (tramtrack)
- twf (twinfilin)
- upd1 (unpaired 1)
- usp (ultraspiracle)
- Vang (Van Gogh)
- veli (veli)
- vir (virilizer)
- vn (vein)
- wts (warts)
- yki (yorkie)
- zip (zipper)
